Organism: Homo sapiens
Source: Harmonizome dataset Roadmap Epigenomics Histone Modification Site Profiles
Set type: histone modification site profile
Association: gene-histone modification site profile associations by modification of histone near gene in cell or tissue
Measurement: histone DNA-binding by ChIP-seq

Genes (2165):
A2M, A4GALT, AAGAB, AARD, AARSD1, ABCA3, ABCB4, ABCB7, ABCB8, ABCC3, ABCC4, ABCC6P2, ABCG2, ABHD11, ABHD12B, ABHD18, ABHD5, ABLIM2, ABLIM3, ABRAXAS1, ABT1, ABTB1, ACAA1, ACACA, ACAD10,
ACAD8, ACAD9, ACADL, ACADS, ACAN, ACBD4, ACCS, ACE, ACHE, ACIN1, ACO2, ACOT12, ACOT4, ACOT8, ACOT9, ACOX2, ACOX3, ACOXL, ACP1, ACP2, ACRBP, ACSL1, ACSM3, ACTG1, ACTL6B,
ACTR10, ACTR3, ACTR3C, ACTR5, ACTR6, ACVR1, ACVR1C, ACVR2B, ACVRL1, ACY3, ACYP2, ADAM11, ADAM15, ADAM17, ADAM19, ADAM22, ADAM23, ADAM33, ADAM5, ADAM9, ADAMTS14, ADAMTS15, ADAMTS16, ADAMTS19, ADAMTS20,
ADAMTS7, ADAMTSL1, ADAMTSL3, ADAMTSL4, ADAMTSL5, ADAP1, ADARB1, ADARB2, ADAT2, ADCK1, ADCK2, ADCK5, ADCY2, ADCY9, ADGB, ADGRF3, ADGRG2, ADGRL1, ADGRL4, ADH5, ADI1, ADIPOR2, ADISSP, ADORA2A-AS1, ADPGK,
ADPRH, ADPRM, ADRA1B, ADRA1D, ADRA2A, ADRB1, ADRB2, ADRM1, ADSS1, AFAP1L1, AFF1, AFG3L1P, AFG3L2, AFMID, AFTPH, AGA, AGBL2, AGBL4, AGFG2, AGGF1, AGK, AGMAT, AGMO, AGO2, AGPAT3,
AGPS, AGTPBP1, AGTR1, AHCY, AHI1, AHSA1, AIDA, AIFM2, AIMP2, AIP, AIRE, AK7, AK8, AK9, AKAIN1, AKAP1, AKAP11, AKAP5, AKAP7, AKAP9, AKIP1, AKR1B1, AKR1C1, AKR7A2, AKR7A3,
AKR7L, AKT1S1, AKTIP, ALDH1A2, ALDH1A3, ALDH1B1, ALDH1L1, ALDH4A1, ALDH5A1, ALDH6A1, ALDOA, ALDOC, ALG10, ALG11, ALG12, ALG14, ALG2, ALG6, ALG8, ALKAL1, ALKAL2, ALKBH1, ALKBH6, ALOX5, ALPL,
ALS2, ALX1, ALX3, ALYREF, AMACR, AMDHD1, AMDHD2, AMER1, AMIGO1, AMIGO2, AMMECR1L, AMN1, AMZ1, AMZ2, AMZ2P1, ANAPC1, ANAPC10, ANAPC13, ANAPC16, ANAPC2, ANK1, ANKDD1A, ANKEF1, ANKFY1, ANKIB1,
ANKLE2, ANKMY2, ANKRA2, ANKRD11, ANKRD12, ANKRD13D, ANKRD16, ANKRD18B, ANKRD18DP, ANKRD20A1, ANKRD20A11P, ANKRD20A4P, ANKRD20A5P, ANKRD26, ANKRD26P3, ANKRD27, ANKRD28, ANKRD29, ANKRD30BL, ANKRD31, ANKRD33B, ANKRD35, ANKRD36, ANKRD36B, ANKRD36BP2,
ANKRD40, ANKRD42, ANKRD45, ANKRD6, ANKRD63, ANKS1A, ANKS1B, ANKS3, ANO10, ANO3, ANPEP, ANTKMT, ANXA11, ANXA2, ANXA3, ANXA4, ANXA5, AOX1, AP1AR, AP1B1, AP1M1, AP1S3, AP3B1, AP3B2, AP3M2,
AP4B1, AP4E1, AP5M1, AP5Z1, APAF1, APBA1, APEH, APEX1, APEX2, APH1B, APIP, APLF, APOBEC3B, APOBEC3C, APOBEC3D, APOBEC3F, APOBEC3G, APOC1P1, APOE, APOL6, APOM, APOO, APOOL, APRT, APTX,
AQP11, AQP3, AQP5, ARB2A, AREG, AREL1, ARFGEF1, ARFGEF2, ARFGEF3, ARFIP2, ARFRP1, ARG2, ARHGAP1, ARHGAP10, ARHGAP11A, ARHGAP12, ARHGAP22, ARHGAP24, ARHGAP26, ARHGAP36, ARHGAP40, ARHGAP44, ARHGAP45, ARHGAP5, ARHGAP6,
ARHGDIG, ARHGEF10, ARHGEF16, ARHGEF17, ARHGEF18, ARHGEF28, ARHGEF37, ARHGEF40, ARHGEF7, ARID3B, ARID4A, ARIH2, ARL1, ARL15, ARL16, ARL2, ARL2-SNX15, ARL3, ARL6, ARMC2, ARMC3, ARMC5, ARMC6, ARPC1A, ARPC1B,
ARPC4-TTLL3, ARPIN, ARPIN-AP3S2, ARRB1, ARRDC1, ARRDC1-AS1, ARRDC2, ARSA, ARSI, ARSK, ART5, ARV1, AS3MT, ASAH2B, ASAP3, ASB1, ASB13, ASB16-AS1, ASB7, ASF1B, ASH1L, ASH2L, ASIC1, ASIC2, ASL,
ASNS, ASPDH, ASPSCR1, ASTE1, ASXL3, ATAD3A, ATAD3B, ATE1, ATF1, ATF5, ATF6, ATG10, ATG13, ATG16L2, ATG2B, ATG3, ATG4B, ATG7, ATG9A, ATIC, ATM, ATOH1, ATP12A, ATP1A1-AS1, ATP1B3,
ATP2B2, ATP2C2, ATP5F1C, ATP5F1D, ATP5MC1, ATP6AP2, ATP6V1D, ATP6V1G2, ATP8A1, ATP8A2, ATP9A, ATP9B, ATPAF1, ATR, ATRAID, ATRIP, ATRNL1, ATXN1L, ATXN3, ATXN7L2, AUNIP, AUP1, AURKA, AVEN, AVPI1,
AVPR1B, AXDND1, AXIN1, AZIN1, B3GALT5-AS1, B3GALT6, B3GNT4, B3GNT7, B4GALNT3, B4GALNT4, B4GALT1, B4GALT6, B9D1, B9D2, BABAM2, BACE1, BAG1, BAG4, BAIAP2L1, BANF1, BANF2, BATF2, BATF3, BBOF1, BBS1,
BBS4, BBS5, BBS9, BCAM, BCAP29, BCAS2, BCAS3, BCAS4, BCAT2, BCCIP, BCKDHA, BCKDHB, BCL2L10, BCL2L12, BCL3, BCL6B, BCO1, BCO2, BCS1L, BDKRB2, BDNF-AS, BEAN1, BEND5, BEND6, BET1,
BEX2, BEX5, BGN, BHLHE23, BHMT, BHMT2, BICC1, BICD2, BIK, BIN3, BIRC2, BIVM, BLM, BLOC1S3, BLOC1S5, BLOC1S5-TXNDC5, BLVRA, BLZF1, BMAL2, BMF, BMP2, BMP3, BMP8A, BMPER, BMPR1B,
BMS1, BMS1P4, BNC2, BOC, BOD1L1, BOK-AS1, BOLA3, BOLA3-DT, BOLL, BOP1, BORA, BPGM, BPHL, BRAP, BRCA1, BRCA2, BRCC3, BRD4, BRD8, BRF1, BRIX1, BRME1, BRMS1L, BROX, BRPF1,
BRPF3, BRWD1, BSDC1, BST1, BTBD17, BTBD6, BTBD7, BTC, BTD, BTF3, BTF3L4, BTN2A3P, BTN3A2, BTN3A3, BUB1, BUD31, BYSL, BZW2, C10orf53, C10orf67, C11ORF48, C11orf65, C11orf68, C11orf91, C12orf57,
C12orf60, C14orf119, C14orf39, C14orf93, C16orf46, C16orf86, C16orf95, C18orf54, C19orf25, C19orf44, C19orf47, C19orf73, C1D, C1GALT1C1, C1orf122, C1orf174, C1orf53, C1orf74, C1QL1, C1QL2, C1QTNF1, C1QTNF2, C1QTNF3, C1QTNF4, C1RL-AS1,
C21orf58, C21orf91, C2CD4C, C2orf15, C2orf80, C3orf52, C3orf62, C3orf80, C4orf36, C4orf46, C5orf22, C5orf34, C5orf52, C5orf63, C6orf52, C6orf62, C7orf25, C7orf57, C8orf33, C8orf48, C9orf163, C9orf40, C9orf43, C9orf78, CA13,
CA14, CA3, CA5B, CA7, CA8, CAB39L, CABCOCO1, CABP7, CABYR, CACNA1A, CACNA1D, CACNA1E, CACNA1G, CACNA2D2, CACNA2D3, CACNB4, CACTIN-AS1, CALCB, CALCOCO1, CALCR, CALHM2, CALR3, CALU, CAMK1, CAMK1G,
CAMK2N2, CAMK4, CAMKK1, CAMKMT, CAMKV, CAMSAP3, CAMTA2, CAND2, CANT1, CANX, CAP2, CAPN10, CAPN15, CAPRIN2, CAPS2, CAPZA1, CARD10, CARINH, CARNS1, CARS1, CARTPT, CASP8AP2, CASQ1, CAST, CASTOR1,
CATSPERE, CAV2, CBLN1, CBX3, CBX7, CC2D1A, CCDC102A, CCDC107, CCDC110, CCDC121, CCDC122, CCDC124, CCDC13, CCDC134, CCDC136, CCDC137, CCDC138, CCDC144BP, CCDC15, CCDC163, CCDC167, CCDC169, CCDC169-SOHLH2, CCDC170, CCDC171,
CCDC178, CCDC180, CCDC185, CCDC22, CCDC24, CCDC28A, CCDC28B, CCDC3, CCDC38, CCDC39, CCDC43, CCDC57, CCDC62, CCDC63, CCDC68, CCDC69, CCDC74A, CCDC81, CCDC82, CCDC83, CCDC85B, CCDC85C, CCDC97, CCKAR, CCKBR,
CCL2, CCN2, CCNA1, CCNE1, CCNE2, CCNF, CCNI2, CCNP, CCNQ, CCPG1, CCT2, CCT6A, CCT6A2P, CCT7, CCZ1, CD109, CD226, CD24, CD274, CD2AP, CD302, CD320, CD34, CD40, CD55,
CD99L2, CD99P1, CDADC1, CDC123, CDC26, CDC37, CDC40, CDC42BPG, CDC42EP5, CDC42SE1, CDCA3, CDCA5, CDH1, CDH15, CDH18, CDH23, CDH24, CDHR1, CDIN1, CDK11A, CDK11B, CDK18, CDK19, CDK2AP2, CDK5RAP1,
CDK7, CDK9, CDKL1, CDKL2, CDKN2A, CDKN2AIP, CDKN2B-AS1, CDPF1, CDS1, CDT1, CDYL2, CEBPA, CEBPZ, CECR3, CECR7, CELF4, CELF6, CELSR3, CENATAC, CENPBD1P, CENPH, CENPK, CENPL, CENPN, CENPP,
CENPQ, CENPVL1, CEP104, CEP126, CEP131, CEP135, CEP152, CEP162, CEP19, CEP192, CEP250, CEP295, CEP41, CEP43, CEP44, CEP55, CEP57, CEP63, CEP68, CEP70, CEP72, CEP76, CEP83, CEP89, CERCAM,
CERKL, CERS4, CES1P1, CFAP119, CFAP144, CFAP161, CFAP206, CFAP20DC, CFAP210, CFAP221, CFAP263, CFAP276, CFAP298, CFAP299, CFAP36, CFAP410, CFAP418, CFAP43, CFAP44, CFAP46, CFAP47, CFAP53, CFAP57, CFAP58, CFAP61,
CFAP65, CFAP69, CFAP70, CFAP73, CFAP74, CFTR, CGN, CGNL1, CH25H, CHAC1, CHAC2, CHAD, CHADL, CHAF1B, CHCHD1, CHCHD5, CHCHD6, CHD5, CHEK2, CHERP, CHFR, CHGB, CHIC1, CHKB, CHKB-CPT1B,
CHLSN, CHMP1A, CHMP4C, CHMP5, CHP2, CHPF, CHPT1, CHRDL1, CHRDL2, CHRNA4, CHRNA7, CHRNB4, CHST1, CHST13, CHST14, CHST15, CHST8, CHTF18, CHTF8, CHUK, CIAO1, CIAO2B, CIAPIN1, CIART, CIB1,
CIB2, CIBAR1, CIDEA, CIDECP1, CILP2, CIMIP6, CINP, CIRBP-AS1, CIRSR, CISD2, CISH, CIT, CIZ1, CKMT2, CLASP1, CLBA1, CLDN1, CLDN11, CLDN3, CLDN6, CLDN7, CLEC18B, CLEC2L, CLIP1, CLIP4,
CLMB, CLMN, CLMP, CLN8, CLOCK, CLPSL2, CLPTM1L, CLSTN2, CLSTN3, CLTB, CLTCL1, CLUHP3, CLUL1, CLVS1, CLXN, CLYBL, CMC1, CMC2, CMC4, CMKLR1, CMPK1, CMPK2, CMSS1, CMTM4, CMTM8,
CMTR1, CMYA5, CNDP2, CNOT6L, CNP, CNPY1, CNPY4, CNST, CNTN2, CNTN4, CNTN5, CNTN6, CNTNAP2, CNTNAP3, CNTNAP3B, CNTNAP4, CNTNAP5, CNTROB, COA4, COBLL1, COG1, COG8, COL12A1, COL15A1, COL18A1,
COL21A1, COL22A1, COL24A1, COL25A1, COL27A1, COL4A1, COL4A2, COL4A3, COL4A4, COL5A3, COL6A2, COL7A1, COL8A1, COLGALT1, COMMD1, COMMD10, COMMD3, COMMD3-BMI1, COMMD5, COMMD6, COMMD8, COPB1, COPB2, COPE, COPG1,
COPG2, COPS2, COQ3, COQ4, COQ5, COQ6, COQ8A, COQ9, CORO1A, CORO1B, CORO2A, COX11, COX15, COX17, COX4I1, COX5B, COX6A2, COXFA4L3, CPAMD8, CPED1, CPLX1, CPLX3, CPNE7, CPOX, CPPED1,
CPQ, CPSF2, CPSF3, CPSF4, CPT1C, CPTP, CPVL, CPZ, CR1, CR1L, CR2, CRABP2, CRACR2A, CRACR2B, CRCP, CREG1, CREG2, CRELD1, CRELD2, CRIP3, CRIPT, CRISPLD2, CROCC, CRTAC1, CRYBA2,
CRYBG1, CRYGD, CRYL1, CRYZ, CS, CSGALNACT2, CSNK1G1, CSNK2A2, CSPG4, CSTF1, CSTF2, CT62, CTBS, CTC1, CTDSPL, CTHRC1, CTNNAL1, CTNNBIP1, CTNNBL1, CTNS, CTR9, CTSA, CTSC, CTSD, CTSH,
CTSL, CTSO, CTU1, CTU2, CTXN2, CUL4A, CUTA, CUTC, CUX1, CWC15, CWC25, CWC27, CWF19L1, CWF19L2, CWH43, CXCL1, CXCL12, CXCL2, CXCL3, CXCL5, CXCL6, CXorf58, CYB561, CYB561A3, CYB561D2,
CYB5A, CYB5D1, CYB5D2, CYB5R2, CYB5R3, CYC1, CYCS, CYGB, CYP1B1, CYP24A1, CYP2J2, CYP2U1, CYP39A1, CYP4F22, CYP4F24P, CYP4V2, CYP7B1, CYRIB, CYTH2, CYTL1, CYYR1, CZIB, DAAM2, DAB2, DAB2IP,
DACH2, DACT2, DAGLA, DAGLB, DAP, DAP3, DAPK2, DAPK3, DAPL1, DARS2, DAW1, DBR1, DCAF11, DCAF12L1, DCAF12L2, DCAF17, DCAF6, DCAKD, DCDC1, DCHS2, DCLRE1B, DCTN5, DCTN6, DCTPP1, DCUN1D3,
DDIT4L, DDN, DDO, DDX11, DDX11L2, DDX12P, DDX19A, DDX31, DDX41, DDX42, DDX49, DDX5, DDX51, DDX55, DDX59, DDX60, DDX60L, DECR2, DEMA1, DENND10, DENND10P1, DENND2C, DENND3, DENND4A, DENND6B,
DENR, DERA, DERL2, DERL3, DES, DESI1, DET1, DEUP1, DFFB, DGAT2, DGCR5, DGCR6, DGCR6L, DGKD, DGKE, DGKK, DGLUCY, DHDH, DHFR, DHFR2, DHH, DHRS1, DHRS3, DHRS4, DHRS4L1,
DHRS4L2, DHRS7B, DHX29, DHX32, DHX34, DHX35, DHX38, DHX57, DIAPH3, DIDO1, DIP2A, DIPK1A, DIRAS2, DIRAS3, DIRC3, DIS3, DIS3L2, DISP1, DISP2, DKC1, DLD, DLEU7, DLK1, DLX4, DMAC2L,
DMAP1, DMD, DMGDH, DMRT3, DNAAF1, DNAAF19, DNAAF9, DNAH12, DNAH14, DNAH6, DNAH8, DNAH9, DNAI7, DNAJA1, DNAJB9, DNAJC10, DNAJC12, DNAJC13, DNAJC17, DNAJC19, DNAJC24, DNAJC27, DNAJC27-AS1, DNAJC28, DNAJC3,
DNAL1, DNAL4, DNASE1L1, DNASE1L2, DNLZ, DNM1P46, DNPEP, DNTTIP2, DOCK1, DOCK2, DOCK3, DOCK5, DOCK6, DOCK8, DOK1, DOK4, DOK6, DOK7, DOLK, DPCD, DPH3, DPM1, DPP3, DPP6, DPP7,
DPY19L2P4, DPY19L3, DPY19L4, DPY30, DPYS, DPYSL2, DRAM1, DRAM2, DRAP1, DRC1, DRC2, DRC7, DRD2, DRD4, DROSHA, DRP2, DSG2, DSN1, DSP, DTD2, DTNBP1, DTWD1, DTWD2, DTX2, DTX3,
DTX3L, DTYMK, DUOX1, DUOX2, DUOXA1, DUS2, DUS3L, DUS4L, DUSP14, DUSP18, DUSP2, DUSP23, DUSP26, DUSP5, DUSP7, DUSP9, DVL3, DXO, DYDC1, DYDC2, DYNC1I1, DYNC2LI1, DYNLRB1, DYNLRB2, DYNLT3,
DYRK3, DYSF, DZIP3, E2F8, EAF1, EAF2, EBAG9, EBF1, EBF2, EBF3, EBP, ECD, ECE1, ECH1, ECHDC3, ECI1, ECM2, ECRG4, EDA, EDC3, EDEM1, EDEM2, EDF1, EDN1, EDNRA,
EEF1A2, EEF1B2, EEF1D, EEF1DP3, EEF1E1, EEF1E1-BLOC1S5, EEF1G, EEF2, EEF2KMT, EEIG2, EFCAB10, EFCAB13, EFCAB6, EFCAB7, EFEMP2, EFHC2, EFHD1, EFNA4, EFNA5, EFNB3, EFS, EFTUD2, EGFL6, EGFLAM, EGR3,
EHD2, EHHADH, EHMT1, EID3, EIF1AD, EIF2AK2, EIF2AK4, EIF2B1, EIF2B4, EIF2D, EIF3B, EIF3D, EIF3I, EIF3J, EIF3K, EIF4A3, EIF4E1B, EIF4E2, EIF4EBP3, EIF4ENIF1, EIF4H, EIF5, EIF6, ELAC2, ELAVL1,
ELAVL3, ELAVL4, ELL3, ELMOD1, ELMOD3, ELN, ELOF1, ELOVL3, ELOVL7, ELP2, ELP3, ELP4, EMB, EMBP1, EMC1, EMC3, EMC4, EMC6, EMC7, EMC8, EME1, EMID1, EMILIN2, EMILIN3, EML1,
EML2, EML5, EMP2, EMSY, EMX1, ENDOV, ENGASE, ENHO, ENKD1, ENKUR, ENO4, ENPP1, ENPP2, ENPP4, ENPP5, ENSA, ENTPD3, ENTPD3-AS1, ENTPD5, ENTPD6, ENTPD7, ENTPD8, ENTREP2, EOGT, EPB41,
EPB41L4A, EPCAM, EPG5, EPHA10, EPHA4, EPHA8, EPHB6, EPHX2, EPHX4, EPM2A, EPO, EPOP, EPRS1, EPSTI1, ERAL1, ERAP1, ERBB2, ERC2, ERCC6, ERCC6L, ERCC6L2, ERCC8, EREG, ERG28, ERI2,
ERICH3, ERICH5, ERICH6, ERICH6B, ERLIN1, ERMAP, ERMARD, ERN1, ERO1A, ERP29, ERVMER34-1, ESAM, ESF1, ESM1, ESR2, ESRRG, ESX1, ESYT3, ETF1, ETFDH, ETNK2, ETS1, ETV7, EVA1C, EXO5,
EXOC2, EXOC3, EXOC5, EXOC7, EXOSC7, EXTL1, F11R, F8A1, F8A2, FA2H, FAAH, FAAP100, FADS3, FADS6, FAF2, FAH, FAHD1, FAHD2A, FAHD2B, FAIM, FAIM2, FAM114A1, FAM114A2, FAM117A, FAM117B,
FAM120A, FAM120A2P, FAM124A, FAM131C, FAM135A, FAM135B, FAM149A, FAM149B1, FAM151B, FAM161A, FAM161B, FAM162A, FAM162B, FAM167A, FAM168B, FAM174B, FAM184A, FAM184B, FAM193B, FAM201A, FAM20A, FAM20C, FAM216A, FAM217B, FAM220A,
FAM227B, FAM229B, FAM241A, FAM241B, FAM24B, FAM24B-CUZD1, FAM27C, FAM3A, FAM3B, FAM47E-STBD1, FAM50B, FAM53A, FAM66B, FAM66C, FAM66E, FAM76A, FAM81A, FAM86B1, FAM86C1P, FAM86C2P, FAM86DP, FAM86EP, FAM86FP, FAM86HP, FAM89A,
FAM89B, FAM90A1, FANCB, FANCD2, FANCM, FAP, FAR1, FARS2, FARSB, FASN, FASTKD2, FASTKD3, FAT4, FAU, FBF1, FBLL1, FBLN1, FBN2, FBRSL1, FBXL18, FBXL2, FBXL21P, FBXL6, FBXO17, FBXO2,
FBXO25, FBXO32, FBXO38, FBXO39, FBXO4, FBXO41, FBXO45, FBXO48, FBXO8, FBXW10, FBXW10B, FBXW2, FBXW9, FCF1, FCHO1, FCHO2, FCHSD1, FCSK, FDX2, FDXACB1, FDXR, FERRY3, FES, FFAR4, FGF10,
FGF12, FGF14-IT1, FGF19, FGF22, FGF5, FGFR1OP2, FGFR4, FGGY, FGL2, FHAD1, FHIP1A, FHIP1B, FHIP2B, FHIT, FHOD1, FHOD3, FIBCD1, FIG4, FIGNL1, FILIP1, FIRRM, FKBP10, FKBP11, FKBP15, FKBP8,
FKTN, FLCN, FLJ22184, FLJ36777, FLJ45513, FLNB, FLNC, FLT1, FLT3, FLT3LG, FLT4, FLYWCH2, FMC1, FMN2, FMNL1, FMO4, FMO5, FN1, FNDC1, FNDC4, FOCAD, FOSL2, FOXB2, FOXC2, FOXI3,
FOXM1, FOXO4, FOXP2, FOXQ1, FOXRED1, FRA10AC1, FREM3, FRG1, FRMD3, FRMPD1, FRMPD4, FRRS1L, FRS3, FRY, FRZB, FSD1, FSIP2, FST, FTCDNL1, FTO, FTSJ1, FTSJ3, FUBP3, FUCA1, FXYD7,
FZD10, FZD3, FZD4, G0S2, G6PD, GAA, GAB2, GAB3, GABPA, GABPB1-IT1, GABRA3, GABRD, GABRE, GABRG2, GABRG3, GABRQ, GADD45B, GADL1, GAL, GALE, GALK1, GALK2, GALM, GALNS, GALNT11,
GALNT15, GALNT3, GALNT5, GALNT6, GALNTL6, GALR1, GAN, GARIN5A, GARNL3, GART, GAS2L1, GAS6, GAS7, GATA3, GATA5, GATB, GATC, GATD3, GBGT1, GBP1, GBX1, GCC2, GCGR, GCHFR, GCM2,
GCOM1, GDAP1, GDAP1L1, GDAP2, GDF10, GDF6, GDF7, GDPD2, GDPD5, GDPGP1, GEM, GEMIN6, GEMIN8, GEN1, GET3, GFOD2, GFPT1, GFPT2, GFRA3, GGACT, GGCT, GGPS1, GGT1, GHR, GID4,
GID8, GIMAP2, GIN1, GINM1, GINS1, GINS2, GINS4, GIPC1, GIPC2, GIPC3, GJA4, GJB2, GJB3, GJB6, GJC3, GK, GLB1L, GLB1L2, GLB1L3, GLDC, GLDN, GLI2, GLI4, GLIPR1, GLIPR2,
GLMN, GLMP, GLP1R, GLRA2, GLRA3, GLS2, GLT8D1, GLT8D2, GLUD2, GLYCTK, GM2A, GMCL1, GMDS, GMEB2, GMFB, GMIP, GMNC, GMPPA, GMPPB, GMPR2, GNA12, GNAI3, GNAS, GNAS-AS1, GNAZ,
GNB1L, GNG3, GNL3L, GNMT, GNPDA1, GNPTG, GOLGA2, GOLGA3, GOLGA7B, GOLPH3L, GOLT1B, GOT1, GPALPP1, GPAT3, GPATCH11, GPATCH3, GPATCH4, GPBP1L1, GPC3, GPC5, GPKOW, GPN1, GPR137C, GPR139, GPR153,
GPR155, GPR157, GPR160, GPR161, GPR162, GPR17, GPR173, GPR19, GPR22, GPR27, GPR3, GPR37, GPR39, GPR6, GPR63, GPR75, GPR75-ASB3, GPR83, GPRC5A, GPRC5C, GPRIN3, GPS1, GPS2, GPX3, GRAMD1B,
GRAMD1C, GREM2, GRHL1, GRHL2, GRID1, GRIN1, GRIN3A, GRIP1, GRIPAP1, GRK3, GRK4, GRM2, GRM6, GRM8, GRPEL1, GRPEL2, GRTP1, GSG1L, GSK3A, GSS, GSTA4, GSTM1, GSTM2, GSTO2, GSTT2B,
GSTZ1, GTF2E1, GTF2E2, GTF2F2, GTF2H2B, GTF2H2C, GTF2H2C_2, GTF2H3, GTF2H5, GTF2IRD2, GTF2IRD2B, GTF3C2, GTF3C4, GTF3C5, GTPBP10, GTPBP4, GUCD1, GUCY1A2, GUCY2D, GUCY2EP, GUSBP2, GUSBP4, GUSBP5, GXYLT2, GYS1,
H2AC11, H2AC15, H2AC19, H2AC20, H2AC25, H2AC8, H2BC11, H2BC15, H2BC17, H2BC18, H2BC21, H2BC26, H2BC5, H2BC6, H2BC9, H2BP1, H3C10, H3C11, H3C8, H4C1, H4C15, H4C3, H4C8, H6PD, HAAO,
HACD1, HACD2, HACD4, HACL1, HADHA, HADHB, HAGH, HAND1, HAP1, HAPLN3, HAR1B, HARBI1, HARS1, HARS2, HASPIN, HAUS2, HAUS5, HAUS8, HAX1, HBA1, HBM, HCCS, HCFC1, HCFC2, HCG25,
HCN2, HCRTR1, HDAC1, HDAC11, HDAC3, HDAC6, HDAC7, HDAC9, HDC, HDHD2, HEATR1, HEATR5B, HEATR6, HEBP1, HEBP2, HECW2, HELB, HELQ, HELZ, HELZ2, HENMT1, HERC2P2, HERC2P3, HERC3, HERC5,
HERC6, HES2, HES4, HES6, HEXD, HEYL, HGF, HGS, HHEX, HHIPL1, HIBADH, HIC2, HIF3A, HIGD2A, HIKESHI, HINFP, HINT2, HIRA, HLCS, HLF, HMBOX1, HMCN1, HMG20B, HMGA2, HMGCL,
HMGCLL1, HMGN4, HMMR, HMOX2, HMSD, HNRNPA2B1, HNRNPKP3, HNRNPL, HNRNPUL2, HNRNPUL2-BSCL2, HOMER2, HOMEZ, HOOK1, HOOK3, HORMAD2, HOTAIRM1, HOTTIP, HOXA6, HOXB13, HOXC13, HOXC9, HOXD13, HOXD9, HP1BP3, HPDL,
HPGD, HPN, HPS1, HPSE, HRH2, HRH3, HS1BP3, HS2ST1, HS3ST4, HS3ST6, HS6ST3, HSBP1L1, HSCB, HSD11B1L, HSD11B2, HSD17B12, HSD17B14, HSD17B7, HSD3B7, HSD52, HSDL1, HSDL2, HSF1, HSPA12A, HSPA12B,
HSPA14, HSPA6, HSPA7, HSPA9, HSPG2, HTATIP2, HTR1B, HTR1E, HTR7, HTR7P1, HTRA3, HTRA4, HYAL3, HYDIN, HYI, HYKK, ILRUN, INAVA, INKA1, INSYN2A, INTS11, INTS13, INTS15, JPT2, KICS2,
KYAT1, LIAT1, LINC02872, LINC02908, LINC02913, LINC03042, LMTK1, LTAP1, LY6S-AS1, MAIP1, MCRIP1, MEIOC, METTL26, MIDEAS, MIMS1, MISO1, MRM2, MRNIP, MTNAP1, MTRES1, MTRFR, NALF1, NALF2, NDUFAF8, NIBAN2,
NICOL1, NKAPD1, NOCT, NSG2, ODAD2, ODR4, OTULINL, PAK6-AS1, PAXX, PCOTH, PEAK3, PGCKA1, PIMREG, PLAAT1, PLAAT5, POPDC1, POU2AF3, PRXL2A, PRXL2B, PRXL2C, PSMA3-AS1, PUDP, QNG1, QTGAL, QTMAN,
RAMAC, RBIS, RETREG1, RETREG2, RFLNA, RIDA, RIGI, RIMOC1, RNF32-DT, RPP38-DT, RTL10, RTRAF, RUMY2, RUSF1, SACK1B, SACK1G, SGF29, SHFL, SHISAL2A, SHISAL2B, SIRAL1, SLC49A4, SLEAR, SLF1, SLIRP-OT1,
SMIM29, SPMIP4, SPOUT1, SPRING1, SVBP, TAFA4, TEDC2, TENT5A, TENT5B, TENT5C, TEPSIN, TIMM29, TLCD3A, TLCD3B, TMEM250, TMEM266, TMEM267, TMEM268, TOP6BL, TRMO, TSLIG3B, TSLIG3C, TSPOAP1, TWNK, UTP4,
VCF1, VCF2, VPS50, VSIR, WASHC2A, WASHC2C, WASHC3, YJU2, YWHAH-AS1, ZNF473CR, ZNF875, ZNG1A, ZNG1B, ZNG1C, ZNG1E

Set: H3K4me3_Neurosphere Cultured Cells Ganglionic Eminence Derived
